Organism: Homo sapiens
Source: Gene Ontology annotations
Aspect: biological process
Evidence codes: IEA electronic annotation; ISS sequence or structural similarity

Genes annotated directly (1):
- RFX6 (regulatory factor X6): involved in, ISS; IEA

GO term: pancreatic D cell differentiation
The process in which relatively unspecialized cells acquire specialized structural and functional features that characterize a pancreatic delta cell. A delta cell is a cell of the pancreas that produces somatostatin.
Identifier: GO:0003311
Synonyms: pancreatic delta cell differentiation
Parent terms: is a intestinal type D enteroendocrine cell differentiation; part of endocrine pancreas development
